Organism: Drosophila melanogaster
Source: FlyBase gene groups

Members (11):
- CG33012 (uncharacterized protein)
- CG10081 (uncharacterized protein)
- CG13160 (uncharacterized protein)
- CG10073 (uncharacterized protein)
- CG11961 (uncharacterized protein)
- CG30047 (uncharacterized protein)
- CG10051 (uncharacterized protein)
- CG30043 (uncharacterized protein)
- CG30049 (uncharacterized protein)
- CG10062 (uncharacterized protein)
- CG9416 (uncharacterized protein)

Gene group: M28 metalloexopeptidases (M28P)
Identifier: FBgg0001428
Parent terms: subgroup of Metallopeptidases (MPEPT); subgroup of Peptidase family m28 (M28)
